# dipyridamole

Organism: Homo sapiens
Source: DSigDB
Evidence: approved drug, PubChem bioassay activity

Targets (65):
- ABCB1 (ATP binding cassette subfamily B member 1)
- ALOX15B (arachidonate 15-lipoxygenase type B): Potency 19.9526 uM
- ATAD5 (ATPase family AAA domain containing 5): Potency 0.231 uM; Potency 0.4611 uM
- ATM (ATM serine/threonine kinase): Potency 31.6228 uM
- CRHBP (corticotropin releasing hormone binding protein)
- CRHR2 (corticotropin releasing hormone receptor 2)
- CYP2C19 (cytochrome P450 family 2 subfamily C member 19): Potency 1.2589 uM; Potency 3.9811 uM
- CYP2C9 (cytochrome P450 family 2 subfamily C member 9): Potency 7.9433 uM
- CYP2D6 (cytochrome P450 family 2 subfamily D member 6 (gene/pseudogene)): Potency 10.0 uM; Potency 12.5893 uM
- CYP3A4 (cytochrome P450 family 3 subfamily A member 4): Potency 10.0 uM
- DRD1 (dopamine receptor D1): Potency 2.9091 uM; Potency 10.0 uM
- DRD2 (dopamine receptor D2)
- GMNN (geminin DNA replication inhibitor): Potency 6.9934 uM; Potency 11.5821 uM; Potency 12.5893 uM
- GNAI1 (G protein subunit alpha i1): Potency 10.0 uM
- HSP90AA1 (heat shock protein 90 alpha family class A member 1): IC50 21.0682 uM
- KAT2A (lysine acetyltransferase 2A): Potency 25.1189 uM
- KEAP1 (kelch like ECH associated protein 1): AC50_uM 4.03 uM
- MCOLN1 (mucolipin TRP cation channel 1)
- NFE2L2 (NFE2 like bZIP transcription factor 2): AC50_uM 4.03 uM
- NOD2 (nucleotide binding oligomerization domain containing 2)
- PDE10A (phosphodiesterase 10A): Ki 1.0 uM
- PDE11A (phosphodiesterase 11A): Ki 0.4 uM
- PDE1A (phosphodiesterase 1A)
- PDE1B (phosphodiesterase 1B)
- PDE1C (phosphodiesterase 1C)
- PDE2A (phosphodiesterase 2A)
- PDE3A (phosphodiesterase 3A)
- PDE3B (phosphodiesterase 3B)
- PDE4A (phosphodiesterase 4A)
- PDE4B (phosphodiesterase 4B)
- PDE4C (phosphodiesterase 4C)
- PDE4D (phosphodiesterase 4D)
- PDE5A (phosphodiesterase 5A): IC50 2.831 uM
- PDE6A (phosphodiesterase 6A): Ki 0.125 uM
- PDE6B (phosphodiesterase 6B): Ki 0.125 uM
- PDE6C (phosphodiesterase 6C): Ki 0.125 uM
- PDE6D (phosphodiesterase 6D): Ki 0.125 uM
- PDE6G (phosphodiesterase 6G): Ki 0.125 uM
- PDE6H (phosphodiesterase 6H): Ki 0.125 uM
- PDE7A (phosphodiesterase 7A)
- PDE7B (phosphodiesterase 7B)
- PDE8A (phosphodiesterase 8A)
- PDE8B (phosphodiesterase 8B)
- PDE9A (phosphodiesterase 9A)
- PLK1 (polo like kinase 1): Potency 11.9173 uM
- PRMT1 (protein arginine methyltransferase 1)
- PRUNE1 (prune exopolyphosphatase 1): IC50 0.78 uM
- RAPGEF3 (Rap guanine nucleotide exchange factor 3): Potency 100.0 uM
- RAPGEF4 (Rap guanine nucleotide exchange factor 4): Potency 112.202 uM
- RGS12 (regulator of G protein signaling 12): Potency 10.0 uM
- RIPK2 (receptor interacting serine/threonine kinase 2)
- SLC22A2 (solute carrier family 22 member 2): IC50 2.6 uM
- SLC29A1 (solute carrier family 29 member 1 (Augustine blood group)): Ki 0.00879 uM; IC50 0.1448 uM
- SLC47A1 (solute carrier family 47 member 1): IC50 26.0 uM
- TDP1 (tyrosyl-DNA phosphodiesterase 1): Potency 2.5613 uM; Potency 4.5547 uM; Potency 14.581 uM; Potency 23.715 uM
- THRB (thyroid hormone receptor beta): Potency 39.8107 uM
- TLR9 (toll like receptor 9)
- TNNC1 (troponin C1, slow skeletal and cardiac type)
- TNNI3 (troponin I3, cardiac type)
- TNNT2 (troponin T2, cardiac type)
- TP53 (tumor protein p53): Potency 21.1317 uM; Ratio Potency (uM) 21.1317 uM
- TRHR (thyrotropin releasing hormone receptor)
- TSG101 (tumor susceptibility 101): Potency 18.3374 uM
- TSHR (thyroid stimulating hormone receptor): Potency 31.6228 uM
- USP1 (ubiquitin specific peptidase 1): Potency 22.3872 uM; Potency 28.1838 uM; Potency 31.6228 uM
